Organism: Homo sapiens
Source: Harmonizome dataset GWASdb SNP-Phenotype Associations
Set type: phenotype
Association: gene-phenotype associations by manual GWAS curation
Measurement: genetic association by data aggregation from genome-wide association and other genetic association studies

Genes (458):
ARMS2, CFH, SKIC2, CFHR4, HTRA1, SYNPO, SCN2B, TNFRSF11A, SLIT3, C3, HBB, SGCZ, NTMT1, LINC02389, CTNND2, MGAT5, NUDT8, MSRB3, NRXN3, USH2A, MARCHF1, CAMK2D, GRAMD1B, PTGES, RYR2,
ASTN2, IFNGR1, DTHD1, SLC38A7, PAX9, MTUS1, PPP2R2C, PPM1H, TBX10, KCNK17, SEZ6L, WDPCP, DNER, CFB, C8B, NDST4, LINC00578, ZDHHC19, DGKB, FXYD1, TBCA, SLC25A37, LOC400682, CPAMD8, PRAMEF12,
NCOA1, ITGA9, SYT17, RTF2, ANP32CP, DHRS3, SH3BP5, WWC1, ZBP1, LOC643770, ITGA8, TIMP3, PRICKLE2, LARGE1, CEMIP2, LIMCH1, PLXNA4, NAV2, LOC100128714, RFC2, DPP8, CDKAL1, PTPRM, COL26A1, RNF212,
PDE10A, GBE1, TDO2, FOCAD, FXYD3, DSCAML1, MYO19, TMEM201, KCNT2, CSMD1, RIMS1, TCP11, CAPN2, CFHR1, CFAP47, TLL1, MCTP2, MAK, STK40, DAB1, WWOX, ABCA13, AKAP12, GRIA4, KALRN,
MKKS, SMARCA2, ZBTB20, CNOT1, RASIP1, PLEKHA1, ALG6, C2, RNF181, MLX, HLTF, SCN7A, PLA2G4C, QSER1, USP53, APOC1, ZBTB41, CFHR5, OR51F1, CETP, MIR9-2HG, SYN3, KIAA0825, F13B, ASPM,
OR51B5, ATXN2, COL8A1, ABO, CFHR3, NOTCH4, SLC16A8, TGFBR1, CFHR2, CRB1, HS6ST3, MCUB, RAD51B, SRSF2, ATP2B4, NELFE, SNTG1, CDH13, BTBD16, TNXB, PRKN, ARHGAP22, ADAMTS9-AS2, WHR1, OPCML,
PTPRT, CACNA2D1, COL10A1, B3GLCT, REST, EGFL8, RNF5, AGPAT1, PLA2G12A, TOMM40, LOC339529, CERS2, ABCA1, MYSM1, UCHL3, PLXDC2, TBC1D4, LMO7, GPR152, MAP2, RBFOX1, ADD3, POMGNT2, FLT1, NECTIN2,
RREB1, ZNF804A, TNFRSF10A, LOC284395, SCN4A, EHMT2, TMEM132D, WRN, CYP27C1, LY6G6F, PTGES3, SS18, AIG1, ARHGAP42, VEPH1, CNKSR2, TENM4, INSR, SGF29, CTIF, NUPR1, FBXO15, ANKRD45, GRK5, OSCP1,
TYR, LOC100506023, COMMD6, BTBD2, SNHG32, DAZAP1, YY1AP1, ADCYAP1R1, TVP23B, EPB41L4A, CAP2, CYP7B1, CAPN7, LDB2, OBSCN, SET, MSN, DDC, KLHL22, METTL16, RIMS3, FRAT2, CEMIP, ELP2, NFIB,
FILIP1L, ZNRF1, NR1I2, CREB5, OR51E2, OSBPL6, PCSK2, LOC728755, KAZN, HDAC9, CLIC5, MALRD1, SKA1, DOK5, SULT1A2, GLI3, PRKAG3, MAST2, AKAP11, DIS3L2, SLC24A3, SPAG16, CTNNA2, SNORD48, CACNA1C,
MTHFD1L, KRT74, TOMM34, GJA8, SLC27A2, CNNM1, FSTL5, ARL15, MYO16, MTA1, INHBC, SCGB2A2, SLC9C2, USP5, APBB1IP, PLEKHA6, GNB3, SLC24A5, MAP3K19, KLHL20, VAV2, CHCT1, AIP, DARS2, NAPEPLD,
LINC00477, SAPCD1, ROBO1, NAA30, FAM53B, ADAMTS17, LHFPL6, CNTNAP4, MFSD11, TPI1, NDST3, ADCY2, UNC13C, ABCA4, MSH5, TRMT13, CIAPIN1, LIPC, ANTXR1, HDAC4, MAML2, DPP10, LRRC23, STON2, DCC,
FRMD4B, SVIL, TSNARE1, SLC35A3, PDE4B, NEDD4L, TNS1, MTMR10, MEIS1, HNMT, ANKRD16, PLCB1, PACRG, POLR2C, NPSR1, DAOA-AS1, RNF125, STAC, TSHZ2, CLUL1, AIF1, IGFBP7, GRID2, KLF12, YOD1,
CEP135, DNAI3, COL5A1, GRM7, LY6G5C, AGL, RRP1, RETREG1, PIK3R5, PSORS1C2, FSIP1, HNRNPUL1, NKAIN3, KIF21B, CNTN1, SLC9A9, TNFRSF10A-DT, PADI1, MAP2K1, PBX1, CAMK4, OR13D1, SERPINF2, POLR2B, TNFRSF13B,
FMN1, VWA8, RPTOR, NALF1, CHST11, EGFR, FAM177B, GABRG3, INPP4B, GART, EPHB1, LRRTM4, RMDN2, ZNF622, LOC648987, NOD1, OR1Q1, SGSM2, PCDH9, ABL1, ASIC2, ZNF329, SLC14A2, LTBP1, HIVEP3,
PHLPP1, NCAM2, CAMK1D, LOC400927, GDNF, LINC01587, AOAH, FAM204A, KLHL29, NID1, ATP6V0A4, PAK5, PFKFB2, DCLK1, DXO, DIS3L, COL19A1, JAKMIP1, TEX9, AKAP13, TCF7, DEPTOR, GFOD1, MCC, TNIP2,
KIAA1549L, ACP3, ERC2, LAMP5, PADI4, ITPR1, LOC349160, SLC6A5, PROM1, ZW10, PTPRN2, MBTPS1, RYBP, GRAMD2B, TSPEAR, ETV6, USP28, ADAM12, TANC1, NXN, ALMS1, VIT, LRRK1, SULF1, KCNIP1,
SPOCK1, TNR, FAM193A, DCDC2, ANKRD12, ETV1, PRELID2, TACC2, ITGAE, PAPPA2, LOC100288798, NCKAP5, EDIL3, ADGRL3, ATXN1, ENOX1, IL12RB2, CNTN5, ARL6IP5, ZNF516, RIN3, OTOGL, SV2C, NPAS3, VPS4B,
AAK1, NRG3, FAM171A1, CCDC102B, KDM4B, AGPAT2, KCNJ6, FER1L6-AS1

Gene set: abnormality of the retina
An abnormality of the retina. (Human Phenotype Ontology, HP_0000479)
Link: http://jjwanglab.org/gwasdb/gwasdb2/gwasdb2/go_trait/HP:0000479
